Organism: Homo sapiens
Source: miEAA, NPInter mature

microRNAs (30):
- hsa-miR-101-3p
- hsa-miR-127-3p
- hsa-miR-181a-3p
- hsa-miR-181b-5p
- hsa-miR-181c-3p
- hsa-miR-181d-5p
- hsa-miR-193a-3p
- hsa-miR-193b-3p
- hsa-miR-1972
- hsa-miR-205-3p
- hsa-miR-21-3p
- hsa-miR-27a-3p
- hsa-miR-27b-3p
- hsa-miR-3148
- hsa-miR-3176
- hsa-miR-3198
- hsa-miR-370-3p
- hsa-miR-376a-3p
- hsa-miR-376b-3p
- hsa-miR-4261
- hsa-miR-4266
- hsa-miR-4309
- hsa-miR-499a-3p
- hsa-miR-513a-3p
- hsa-miR-543
- hsa-miR-548c-3p
- hsa-miR-548u
- hsa-miR-590-3p
- hsa-miR-7-2-3p
- hsa-miR-764

microRNA set: PSRC1
